trans-2-enoyl-CoA reductase (NADPH) activity (GO:0019166)
Homo sapiens, miEAA, GO Annotations indirect mature

microRNAs (13):
- hsa-miR-5582-3p
- hsa-miR-6844
- hsa-miR-1-3p
- hsa-miR-548az-3p
- hsa-miR-548ar-3p
- hsa-miR-551b-5p
- hsa-let-7f-1-3p
- hsa-miR-124-3p
- hsa-miR-155-5p
- hsa-miR-548a-3p
- hsa-miR-548f-3p
- hsa-miR-548e-3p
- hsa-miR-331-3p
